# response to interferon-beta

Organism: Xenopus tropicalis
Source: Gene Ontology annotations
Aspect: biological process
Evidence codes: ISS sequence or structural similarity

Any process that results in a change in state or activity of a cell or an organism (in terms of movement, secretion, enzyme production, gene expression, etc.) as a result of an interferon-beta stimulus. Interferon-beta is a type I interferon.

Genes annotated directly (1):
- shfl (shiftless antiviral inhibitor of ribosomal frameshifting): acts upstream of or within, ISS

Identifier: GO:0035456
Synonyms: response to fiblaferon; response to fibroblast interferon; response to interferon beta
Parent terms: is a response to cytokine
